# main axon (GO:0044304)

Organism: Homo sapiens
Source: miEAA, GO Annotations indirect mature

microRNAs (42):
hsa-miR-4531, hsa-miR-520h, hsa-miR-4527, hsa-miR-644a, hsa-miR-527, hsa-miR-548s, hsa-miR-6867-5p, hsa-miR-7847-3p, hsa-miR-4434, hsa-miR-4793-5p, hsa-miR-3974, hsa-miR-574-5p, hsa-miR-2276-3p, hsa-miR-5703, hsa-miR-142-3p, hsa-miR-6886-3p, hsa-miR-3911, hsa-miR-4312, hsa-miR-938, hsa-miR-6770-5p, hsa-miR-3157-3p, hsa-miR-4516, hsa-miR-3650, hsa-miR-4796-3p, hsa-miR-8063,
hsa-miR-1915-5p, hsa-miR-6741-5p, hsa-miR-4772-3p, hsa-miR-335-5p, hsa-miR-493-3p, hsa-miR-3677-5p, hsa-miR-874-3p, hsa-miR-147a, hsa-miR-3926, hsa-miR-518a-5p, hsa-miR-382-3p, hsa-miR-1193, hsa-miR-370-5p, hsa-miR-548q, hsa-miR-34c-5p, hsa-miR-6503-5p, hsa-miR-520g-3p
